Organism: Homo sapiens
Source: miEAA, NPInter mature

microRNAs (51):
- hsa-miR-100-3p
- hsa-miR-106a-3p
- hsa-miR-1226-3p
- hsa-miR-1233-3p
- hsa-miR-1271-5p
- hsa-miR-1275
- hsa-miR-1285-3p
- hsa-miR-139-3p
- hsa-miR-143-3p
- hsa-miR-145-3p
- hsa-miR-182-3p
- hsa-miR-2116-3p
- hsa-miR-26b-3p
- hsa-miR-30a-3p
- hsa-miR-30b-3p
- hsa-miR-30c-1-3p
- hsa-miR-30d-3p
- hsa-miR-30e-3p
- hsa-miR-3121-3p
- hsa-miR-3163
- hsa-miR-367-3p
- hsa-miR-369-3p
- hsa-miR-378a-3p
- hsa-miR-378b
- hsa-miR-378c
- hsa-miR-378d
- hsa-miR-378e
- hsa-miR-378f
- hsa-miR-378h
- hsa-miR-378i
- hsa-miR-422a
- hsa-miR-432-3p
- hsa-miR-455-3p
- hsa-miR-466
- hsa-miR-4770
- hsa-miR-489-3p
- hsa-miR-494-3p
- hsa-miR-505-3p
- hsa-miR-5195-3p
- hsa-miR-548g-3p
- hsa-miR-552-3p
- hsa-miR-578
- hsa-miR-6088
- hsa-miR-625-3p
- hsa-miR-630
- hsa-miR-764
- hsa-miR-944
- hsa-miR-96-3p
- hsa-miR-98-5p
- hsa-miR-99a-3p
- hsa-miR-99b-3p

microRNA set: IGF1R
